Organism: Bos taurus
Source: Gene Ontology annotations
Aspect: molecular function
Evidence codes: IEA electronic annotation

Genes annotated directly (1):
- RNGTT: enables, IEA

GO term: mRNA guanylyltransferase activity
Catalysis of the reaction: GTP + (5')pp-Pur-mRNA = diphosphate + G(5')ppp-Pur-mRNA; G(5')ppp-Pur-mRNA is mRNA containing a guanosine residue linked 5' through three phosphates to the 5' position of the terminal residue.
Identifier: GO:0004484
Synonyms: GTP:mRNA guanylyltransferase activity
Parent terms: is a RNA guanylyltransferase activity
